KCNE4
Homo sapiens, miEAA, NPInter mature

microRNAs (23):
- hsa-miR-2115-3p
- hsa-miR-510-5p
- hsa-miR-3159
- hsa-miR-4313
- hsa-miR-513a-3p
- hsa-miR-541-3p
- hsa-miR-31-3p
- hsa-miR-640
- hsa-miR-892b
- hsa-miR-506-3p
- hsa-miR-124-3p
- hsa-miR-302a-3p
- hsa-miR-26b-3p
- hsa-miR-4323
- hsa-miR-1305
- hsa-miR-4465
- hsa-miR-10b-3p
- hsa-miR-205-3p
- hsa-miR-1297
- hsa-miR-26a-2-3p
- hsa-miR-542-3p
- hsa-miR-767-3p
- hsa-miR-103a-2-5p
